Compound: PD-144418
Species: Homo sapiens
Database: Probes & Drugs

Targets (10):
- ADRA2C (adrenoceptor alpha 2C): biochemical pActivity 5.0
- CHRM3 (cholinergic receptor muscarinic 3): biochemical pActivity 4.62
- CHRM5 (cholinergic receptor muscarinic 5): biochemical pActivity 4.55
- TMEM97 (transmembrane protein 97): antagonist; biochemical pActivity 5.98
- KCNH2 (potassium voltage-gated channel subfamily H member 2): cellular pActivity 5.0
- SIGMAR1 (sigma receptor chaperone 1): antagonist; biochemical pActivity 9.4
- ADRA2A (adrenoceptor alpha 2A): biochemical pActivity 5.08
- CHRM4 (cholinergic receptor muscarinic 4): biochemical pActivity 4.61
- ADRA2B (adrenoceptor alpha 2B): biochemical pActivity 4.69
- CHRM2 (cholinergic receptor muscarinic 2): biochemical pActivity 4.62
